Drug targets in DrugBank (Homo sapiens), drug, status and target genes

Tomivosertib (status not stated): MKNK1, MKNK2
KOS-2187 (status not stated): MLN
Camicinal (status not stated): MLNR
Mitemcinal (status not stated): MLNR
Cyanocobalamin (approved, nutraceutical): MMAA, MTRR, MTR, MTHFR, MMUT, MMACHC
2-[(1S)-1-BENZYL-2-SULFANYLETHYL]-1H-IMIDAZO[4,5-C]PYRIDIN-5-IUM (experimental): MME
Candoxatrilat (experimental): MME
Daglutril (status not stated): MME
N-(3-Phenyl-2-Sulfanylpropanoyl)Phenylalanylalanine (experimental): MME
N-[3-[(1-Aminoethyl)(Hydroxy)Phosphoryl]-2-(1,1'-Biphenyl-4-Ylmethyl)Propanoyl]Alanine (experimental): MME, LTA4H
SLV-334 (status not stated): MME
Sacubitril (approved): MME
Sacubitrilat (experimental): MME
Thiorphan (experimental): MME
METHYLAMINO-PHENYLALANYL-LEUCYL-HYDROXAMIC ACID (experimental): MMP1, MMP8
N-HYDROXY-2-[4-(4-PHENOXY-BENZENESULFONYL)-TETRAHYDRO-PYRAN-4-YL]-ACETAMIDE (experimental): MMP1
N-[3-(N'-HYDROXYCARBOXAMIDO)-2-(2-METHYLPROPYL)-PROPANOYL]-O-TYROSINE-N-METHYLAMIDE (experimental): MMP1, MMP3, MMP7, MMP8, MMP2, MMP9, ADAMTS4, ADAMTS5
Prinomastat (status not stated): MMP1, MMP7, MMP2
[[1-[N-HYDROXY-ACETAMIDYL]-3-METHYL-BUTYL]-CARBONYL-LEUCINYL]-ALANINE ETHYL ESTER (experimental): MMP1
Nα-[(2S)-2-{[(S)-[(1S)-1-{[(Benzyloxy)carbonyl]amino}-2-phenylethyl](hydroxy)phosphoryl]methyl}-5-phenylpentanoyl]-L-tryptophanamide (experimental): MMP11
(1S,5S,7R)-N~7~-(BIPHENYL-4-YLMETHYL)-N~3~-HYDROXY-6,8-DIOXA-3-AZABICYCLO[3.2.1]OCTANE-3,7-DICARBOXAMIDE (experimental): MMP12
2-[(4-fluorophenyl)sulfonylamino]-N-oxo-ethanamide (experimental): MMP12
2-[2-(1,3-Dioxo-1,3-Dihydro-2h-Isoindol-2-Yl)Ethyl]-4-(4'-Ethoxy-1,1'-Biphenyl-4-Yl)-4-Oxobutanoic Acid (experimental): MMP12
AZD-1236 (status not stated): MMP12
Acetohydroxamic acid (approved): MMP12
CP-271485 (experimental): MMP12
N-(biphenyl-4-ylsulfonyl)-D-leucine (experimental): MMP12
N-(dibenzo[b,d]thiophen-3-ylsulfonyl)-L-valine (experimental): MMP12
N-[(4-methoxyphenyl)sulfonyl]-D-alanine (experimental): MMP12
N-oxo-2-(phenylsulfonylamino)ethanamide (experimental): MMP12
N-oxo-2-[(4-phenylphenyl)sulfonylamino]ethanamide (experimental): MMP12
PF-00356231 (experimental): MMP12
2-{4-[4-(4-Chloro-Phenoxy)-Benzenesulfonyl]-Tetrahydro-Pyran-4-Yl}-N-Hydroxy-Acetamide (experimental): MMP13
3-Methylpyridine (experimental): MMP13, MMP3
4-methoxybenzenesulfinate (experimental): MMP13, MMP3
4-{[1-METHYL-2,4-DIOXO-6-(3-PHENYLPROP-1-YN-1-YL)-1,4-DIHYDROQUINAZOLIN-3(2H)-YL]METHYL}BENZOIC ACID (experimental): MMP13
5-(2-ETHOXYETHYL)-5-[4-(4-FLUOROPHENOXY)PHENOXY]PYRIMIDINE-2,4,6(1H,3H,5H)-TRIONE (experimental): MMP13
BENZYL 6-BENZYL-5,7-DIOXO-6,7-DIHYDRO-5H-[1,3]THIAZOLO[3,2-C]PYRIMIDINE-2-CARBOXYLATE (experimental): MMP13
CGS-27023 (experimental): MMP13, CA9, MMP14, MMP1, MMP3, MMP7, MMP8, MMP2, MMP12, MMP9, CA2, ADAMTS4
CTS-1027 (experimental): MMP13, MMP1, MMP3, MMP2, MMP9
